# ZNF625 human tf ARCHS4 coexpression

Organism: Homo sapiens
Source: Enrichr library ARCHS4 TFs Coexp
Set type: genes whose expression correlates most with the named gene across public RNA-seq samples
Resource: http://amp.pharm.mssm.edu/archs4

Genes (299):
ABI2, AC002429.5, AC005534.6, AC007238.1, AC007386.3, AC009502.1, AC011753.6, AC017079.3, AC068137.13, AC091654.7, AC092569.2, AC092573.2, AC099535.4, AC108039.1, AC114755.4, AC243687.1, ACTG1P12, ACTG1P21, ADCY6, AF131215.1, AP000866.1, AP006285.1, AP006285.2, ARL3, ARX,
ATG4C, ATP5F1AP7, ATP5F1BP1, ATP5MC2P1, ATP5MJ, ATP5MKP1, ATP6V0E1P1, BBIP1, BEX3, BTBD7, C2orf81, C8orf74, CBX5, CCDC149, CCDC160, CCNB3P1, CCT4P1, CDK4P1, CDKL3, CENPK, CETN3, CHD7, CLEC20A, CMC2, CNIH4,
COX16, COX5BP1, COX6CP10, COX6CP16, COX7A2, COX7C, CRIPTO3, CTC-359D24.3, CTC-398G3.2, CTD-2061E19.1, CTD-2192J16.17, CTD-2538A21.1, CTD-3105H18.16, CTTNBP2, CWC15, CXADR, DDX10P2, DNAJC24, DPY30, DPYSL2, DTNA, DYNLT1, EEF1A1P12, EEF1A1P24, EEF1A1P27,
EEF1B2P2, EIF3EP2, EIF4BP6, EXOSC8, FBXW4, FCF1P7, FKBP3, FRG1, FTH1P5, FUT9, FZD3, GAPDHP51, GAPDHP63, GAPVD1, GDPD2, GEMIN2, H2AZ1, HAUS1, HDAC2, HINT1P2, HMGN3, HSP90AA6P, HSPA13, IFT22, IPO5P1,
JAKMIP2, KB-1205A7.1, KCNT2, KCNV1, KIAA1958, LA16C-3G11.7, LA16C-431H6.6, LCTL, LSM5, LYARP1, METTL5, MN1, MNAT1, MORF4L1, MRPL42, MRPL44, MRPS21P8, MSTN, MTATP8P2, MTND5P10, MTRNR2L13, MYH13, MYH4, MYT1L, NBEAL1,
NDUFA8P1, NDUFB3, NDUFC1, NDUFS4, NPM1P49, NPM1P8, NUCLEOLINP2, OR7E162P, PAPOLG, PCDHGB9P, PDCD5P1, PFN2, PLEKHA5, PPP2R1B, PRKAR1AP1, PTBP2, PTMA, RANP4, RAP1AP, RBIS, RBX1, RNF2, RNFT2, RP1-146I3.1, RP11-124D2.7,
RP11-147K6.2, RP11-173A8.2, RP11-204K16.1, RP11-213G2.5, RP11-215P8.1, RP11-28P17.3, RP11-305L7.5, RP11-307E17.11, RP11-307I14.2, RP11-313E4.1, RP11-329A14.2, RP11-342F17.1, RP11-343B5.1, RP11-347C18.1, RP11-347J14.4, RP11-356M20.1, RP11-369G6.2, RP11-388B24.4, RP11-445P17.5, RP11-480I12.2, RP11-481K9.4, RP11-484L7.2, RP11-52I18.1, RP11-538P18.1, RP11-543E8.2,
RP11-641C17.1, RP11-672L10.5, RP11-822E23.6, RP11-85G20.2, RP11-8P13.1, RP11-92C4.4, RP3-406A7.1, RP3-426I6.2, RP4-580O19.2, RP4-803A2.1, RP5-837J1.1, RP5-994D16.12, RP6-218J18.2, RPAIN, RPL10L, RPL15, RPL17P20, RPL17P51, RPL18P13, RPL19P14, RPL24P4, RPL29P24, RPL29P25, RPL30P2, RPL34P33,
RPL35P5, RPL41, RPL4P3, RPL4P4, RPL7P5, RPS15AP25, RPS15AP9, RPS16P9, RPS17P2, RPS20P35, RPS23P7, RPS3AP22, RPS4XP10, RPS4XP17, RPS4XP21, RPS7P11, RPS8P3, RPS8P6, RPSAP23, RPSAP25, RPSAP28, RPSAP31, RSF1, SALL4, SARNP,
SBF2, SCDP1, SEM1, SERF1A, SERF1B, SINHCAF, SKIDA1, SLC30A2, SNRPE, SOX11, SOX2, SRARP, SRGAP3, SRP14, SRP9, SRSF9P1, STOX1, SUMO1, SUMO2, SVBP, TBC1D7, TBCA, TIMM23B, TLCD5, TM2D1,
TMEM170A, TMEM258, TMEM41B, TMSB15A, TMSB15B, TOX3, TPRKB, TRIM34, TRMT10B, TRMT13, TRPC5, TSPAN6, TUBA5P, TUBB4BP7, UBBP4, UBE2Q2P2, UBE2V2, UBE3D, USP3, VDAC1P10, VDAC1P2, VN1R81P, XKR5, ZBTB8B, ZC2HC1A,
ZNF286A, ZNF286B, ZNF292, ZNF43, ZNF462, ZNF492, ZNF568, ZNF570, ZNF627, ZNF674, ZNF677, ZNF706, ZNF708, ZNF713, ZNF714, ZNF726, ZNF738, ZNF793, ZNF814, ZNF826P, ZNF883, ZNF90P3, ZNF93, ZNF99
